TG(18:3(6Z,9Z,12Z)/24:1(15Z)/22:5(4Z,7Z,10Z,13Z,16Z))
Homo sapiens, Harmonizome dataset HMDB Metabolites of Enzymes

Link: http://www.hmdb.ca/metabolites/HMDB53047
Set type: metabolite
Association: protein-metabolite associations by manual literature curation
Measurement: association by literature curation

Genes (34):
- PNLIPRP1 (pancreatic lipase related protein 1)
- PNPLA3 (patatin like domain 3, 1-acylglycerol-3-phosphate O-acyltransferase)
- APOE (apolipoprotein E)
- MOGAT3 (monoacylglycerol O-acyltransferase 3)
- MOGAT2 (monoacylglycerol O-acyltransferase 2)
- MGLL (monoglyceride lipase)
- PNPLA4 (patatin like domain 4, phospholipase and triacylglycerol lipase)
- SLC27A1 (solute carrier family 27 member 1)
- CPT1A (carnitine palmitoyltransferase 1A)
- LIPC (lipase C, hepatic type)
- CPT1B (carnitine palmitoyltransferase 1B)
- LIPA (lipase A, lysosomal acid type)
- PNLIPRP2 (pancreatic lipase related protein 2 (gene/pseudogene))
- LIPE (lipase E, hormone sensitive type)
- PNLIP (pancreatic lipase)
- CEL (carboxyl ester lipase)
- PLB1 (phospholipase B1)
- LPL (lipoprotein lipase)
- DGAT1 (diacylglycerol O-acyltransferase 1)
- CETP (cholesteryl ester transfer protein)
- MTTP (microsomal triglyceride transfer protein)
- APOA5 (apolipoprotein A5)
- APOB (apolipoprotein B)
- P4HB (prolyl 4-hydroxylase subunit beta)
- LIPF (lipase F, gastric type)
- CES1 (carboxylesterase 1)
- CPT2 (carnitine palmitoyltransferase 2)
- DGAT2 (diacylglycerol O-acyltransferase 2)
- APOC3 (apolipoprotein C3)
- MOGAT1 (monoacylglycerol O-acyltransferase 1)
- LIPG (lipase G, endothelial type)
- CD36 (CD36 molecule (CD36 blood group))
- APOA4 (apolipoprotein A4)
- APOA1 (apolipoprotein A1)
